hypervolemia
Mus musculus, Mouse Genome Informatics, Mammalian Phenotype annotations of single-gene genotypes

an abnormally increased amount of space occupied by blood in the vessels

Identifier: MP:0010127
Synonyms: high blood volume; hypervolaemia
Parent terms: is a abnormal blood volume

Genes whose perturbation gives this phenotype (4):
- Agtrap (angiotensin II, type I receptor-associated protein): Agtrap<Gt(XE129)Byg>/Agtrap<Gt(XE129)Byg> PMID:20093357
- Klf3 (Kruppel-like transcription factor 3 (basic)): Klf3<m1Cmhd>/Klf3<+> PMID:23874215
- Scnn1b (sodium channel, nonvoltage-gated 1 beta): Scnn1b<tm1.1Ipt>/Scnn1b<tm1.1Ipt> PMID:10589691; Scnn1b<tm1.1Ipt>/Scnn1b<+> PMID:10589691
- Tgfb1 (transforming growth factor, beta 1): Tgfb1<tm1Mki>/Tgfb1<tm1Mki> PMID:23503843
